# D-arabinono-1,4-lactone oxidase activity

Organism: Pseudomonas aeruginosa PAO1
Source: Gene Ontology annotations
Aspect: molecular function
Evidence codes: IEA electronic annotation

Catalysis of the reaction: D-arabinono-1,4-lactone + O2 = dehydro-D-arabinono-1,4-lactone + H2O2 + H+.

Genes annotated directly (1):
- PA5327 (oxidoreductase): enables, IEA

Identifier: GO:0003885
Parent terms: is a oxidoreductase activity, acting on the CH-OH group of donors, oxygen as acceptor
